pigmentation disease
Mus musculus, Rat Genome Database disease ontology annotations

A skin disease that is characterized by discoloration of the skin.

Identifier: DOID:10123
Synonyms: Ito Syndrome; Pigmentation Disorder; Pigmentation Disorders; Schamberg's disease; Schamberg disease; Schambergs disease
Parent terms: is a skin disease; is a Pathologic Processes
Child terms with annotated genes: xeroderma pigmentosum (14); yellow nail syndrome (1); ADULT syndrome (1); dyschromatosis symmetrica hereditaria (1); dyschromatosis universalis hereditaria (2); Griscelli syndrome (3); inflammatory poikiloderma with hair abnormalities and acral keratoses (1); X-linked reticulate pigmentary disorder (1); terminal osseous dysplasia (1); Bloch-Sulzberger syndrome (2); urticaria pigmentosa (1); Partington syndrome (1); neonatal jaundice (7); acanthosis nigricans (28); Skin/Hair/Eye Pigmentation, Variation In, 10 (1); Skin/Hair/Eye Pigmentation, Variation In, 3 (1); Skin/Hair/Eye Pigmentation, Variation In, 1 (3); Symmetric Acroleukopathy (1); Skin/Hair/Eye Pigmentation, Variation In, 4 (1); Cafe-au-Lait Spots (148); Skin/Hair/Eye Pigmentation, Variation In, 11 (1); SKIN/HAIR/EYE PIGMENTATION, VARIATION IN, 2 (1); Hyperpigmentation (47); Skin/Hair/Eye Pigmentation, Variation In, 6 (1); Waardenburg Syndrome Type 4 (3); Hypopigmentation (133); Basaran Yilmaz Syndrome (1); Skin/Hair/Eye Pigmentation, Variation In, 5 (1); Skin/Hair/Eye Pigmentation, Variation In, 8 (1); Skin/Hair/Eye Pigmentation, Variation In, 7 (1); Heterochromia Iridis (12); Hereditary Congenital Hypopigmented and Hyperpigmented Macules (1); Cancer, Alopecia, Pigment Dyscrasia, Onychodystrophy, and Keratoderma (1)
Further genes annotated only to more specific terms: 345
Evidence codes: EXP inferred from experiment; ISO sequence orthology

Genes annotated directly (6):
- a (nonagouti): EXP from CTD PMID:32937126
- Colec11 (collectin sub-family member 11): ISO from CTD PMID:21258343
- Krt14 (keratin 14): ISO from CTD PMID:16960809
- Masp1 (MBL associated serine protease 1): ISO from CTD PMID:21258343
- Mitf (melanogenesis associated transcription factor): ISO from CTD PMID:9158138
- Mpv17 (MpV17 mitochondrial inner membrane protein): ISO from CTD PMID:18818194
